Organism: Danio rerio
Source: Alliance of Genome Resources disease annotations
Evidence codes: IEA electronic annotation; TAS traceable author statement

Associated genes (2):
- ccl38.6 (chemokine (C-C motif) ligand 38, duplicate 6): marker via orthology, IEA based on CCL11 (Hsa)
- nphs1 (NPHS1 adhesion molecule, nephrin): implicated, TAS (mss102) PMID:36187478; TAS (mss103) PMID:36187478 | implicated via orthology, IEA based on NPHS1 (Hsa), hbs (Dme), sns (Dme)

Disease: nephrotic syndrome type 1
A familial nephrotic syndrome characterized by prenatal onset of massive proteinuria followed by steroid resistant renal disease that has material basis in homozygous or compound heterozygous mutation in the NPHS1 gene on chromosome 19q13.
Identifier: DOID:0080390
Synonyms: congenital nephrosis 1, Finnish type; Congenital nephrotic syndrome 1; Congenital nephrotic syndrome, Finnish type; Finnish congenital nephrosis; Finnish congenital nephrotic syndrome; idiopathic nephrotic syndrome
Parent terms: is a autosomal recessive disease; is a familial nephrotic syndrome
